Organism: Homo sapiens
Source: miEAA, miRTarBase mature

microRNAs (93):
hsa-miR-650 hsa-miR-3174 hsa-miR-193b-3p hsa-miR-1292-3p hsa-miR-6735-3p hsa-miR-3612 hsa-miR-636 hsa-miR-548e-3p hsa-miR-218-5p hsa-miR-34b-3p hsa-miR-548f-3p hsa-miR-4695-5p hsa-miR-940 hsa-miR-4649-3p hsa-miR-522-3p hsa-miR-616-5p hsa-miR-3184-5p hsa-miR-921 hsa-miR-548g-3p hsa-miR-6805-5p hsa-miR-3177-5p hsa-miR-6884-5p hsa-miR-34c-5p hsa-miR-7107-5p hsa-miR-4302
hsa-miR-224-3p hsa-miR-6766-3p hsa-miR-548az-3p hsa-miR-3929 hsa-miR-4768-3p hsa-miR-4778-5p hsa-miR-1827 hsa-miR-664b-3p hsa-miR-485-5p hsa-miR-4478 hsa-miR-6771-5p hsa-miR-34a-5p hsa-miR-4477a hsa-miR-548c-3p hsa-miR-125b-5p hsa-miR-6840-3p hsa-miR-550b-3p hsa-miR-655-5p hsa-miR-582-5p hsa-miR-1234-3p hsa-miR-548ar-3p hsa-miR-4722-5p hsa-miR-6511a-5p hsa-miR-20b-3p hsa-miR-579-3p
hsa-miR-134-3p hsa-miR-203a-5p hsa-miR-373-5p hsa-miR-4282 hsa-miR-6808-5p hsa-miR-6746-5p hsa-miR-486-3p hsa-miR-3613-3p hsa-miR-219a-5p hsa-miR-1910-3p hsa-miR-1304-5p hsa-miR-5194 hsa-miR-6500-3p hsa-miR-4763-5p hsa-miR-1914-3p hsa-miR-423-5p hsa-miR-4641 hsa-miR-665 hsa-miR-6738-5p hsa-miR-6893-5p hsa-miR-372-5p hsa-miR-4537 hsa-miR-335-3p hsa-miR-101-3p hsa-miR-371b-5p
hsa-miR-4257 hsa-miR-6499-3p hsa-miR-449a hsa-miR-4662a-3p hsa-let-7c-3p hsa-miR-5696 hsa-miR-2467-3p hsa-miR-122-3p hsa-miR-7160-5p hsa-miR-449b-5p hsa-miR-4445-5p hsa-miR-7114-5p hsa-miR-371a-5p hsa-miR-548a-3p hsa-miR-508-3p hsa-miR-6734-5p hsa-miR-4782-3p hsa-miR-3614-5p

microRNA set: SHMT1
